Organism: Homo sapiens
Source: Alliance of Genome Resources disease annotations
Evidence codes: IAGP association of genotype and phenotype; IEP expression pattern

Associated genes (3):
- CD274 (CD274 molecule): marker, IEP PMID:29058791
- PDCD1 (programmed cell death 1): marker, IEP PMID:29058791
- MBL2 (mannose binding lectin 2): implicated, IAGP PMID:21592999

Disease: cryptococcal meningitis
A fungal meningitis that has material basis in Crypococcus fungal infection.
Identifier: DOID:0080159
Synonyms: cerebral cryptococcoses; Cerebral Cryptococcosis; Cryptococcal Meningitides; Granulomous Cerebral Cryptococcoses; Granulomous Cerebral Cryptococcosis; Toruloma
Parent terms: is a fungal meningitis; is a cryptococcosis
